C17orf89
Homo sapiens, miEAA, NPInter mature

microRNAs (4):
hsa-miR-486-3p hsa-miR-103a-2-5p hsa-miR-3184-3p hsa-miR-760
